LINC01551
Homo sapiens, Enrichr library lncHUB lncRNA Co-Expression

Set type: genes whose expression correlates most with the named gene across public RNA-seq samples
Resource: https://amp.pharm.mssm.edu/lnchub/

Genes (100):
SEPTIN5 SEPTIN1 PNMA8B ADA NTF4 NAT14 CD3G SH3TC1 KREMEN2 TBATA PITPNM2 LCK RNASEH2B TBC1D10C OXCT2 GUCY2F CD1C FAM124A SLCO5A1 PVRIG CD1B CD1E CHRM4 CST3 SLC46A2
LEF1 ELOVL4 FOXN1 SH2D7 PPP2R3B USP20 MEIG1 TFDP3 BEND5 KCNIP3 SCN4B CCL19 KRT32 CD8A SLC46A1 PAX1 TRAT1 TMEM275 GREP1 GAS6 CCDC3 LAT GMFG BCL11B CD3D
CBFA2T3 PAX9 GP1BB ARPP21 UBASH3A CCR9 NEURL2 C4orf50 LRTM2 PRSS16 PNMA8A PTCRA OR10R2 ZAP70 CARMIL2 RAG2 C22orf31 CLEC1A SIT1 PITHD1 EYA1 RHBDL1 SMG6 CTSV PLTP
FLT3LG MTRFR SH2D1A CIB2 ATP6AP1L SIX1 CCL25 GRAP2 STAG3 MZB1 TMIGD2 HIC1 CD8B FOXG1 CD7 FAM240C CD2 ACAP1 PSMB11 CD247 CD1A CD3E DNTT TCF7 CALML3
